Aryl hydrocarbon receptor signaling pathway (AhR pathway)
Therapeutic Target Database, clinical trial target



Drugs by highest clinical status
Phase 2: AFP464 (suppressor)
